regulation of mitotic nuclear division (GO:0007088)
Danio rerio, FishEnrichr library GO Biological Process GeneRIF

Set type: genes linked to the term through PubMed papers that mention both

Genes (12):
aurka, cenpw, esco2, hoxb1b, kif11, map9, nanos1, nanos3, pdcd2, pdx1, pmaip1, tp53
